Organism: Sus scrofa
Source: Gene Ontology annotations
Aspect: biological process
Evidence codes: IEA electronic annotation

Genes annotated directly (2):
- MKLN1 (muskelin 1): involved in, IEA
- RAB4A (RAB4A, member RAS oncogene family): involved in, IEA

GO term: neurotransmitter receptor transport postsynaptic membrane to endosome
Vesicle-mediated transport of a neurotransmitter receptor complex from the postsynaptic membrane to the postsynaptic early endosome.
Identifier: GO:0098968
Parent terms: is a vesicle-mediated transport; is a receptor localization to synapse
